# Naive T cell:Bone Marrow

Organism: Homo sapiens
Source: Enrichr library CellMarker Augmented 2021
Set type: marker genes of a cell type
Resource: http://biocc.hrbmu.edu.cn/CellMarker/

Genes (99):
- GIMAP6 (GTPase, IMAP family member 6)
- IL2RG (interleukin 2 receptor subunit gamma)
- CXCR3 (C-X-C motif chemokine receptor 3)
- LSP1 (lymphocyte specific protein 1)
- SAMSN1 (SAM domain, SH3 domain and nuclear localization signals 1)
- CEACAM21 (CEA cell adhesion molecule 21)
- HCLS1 (hematopoietic cell-specific Lyn substrate 1)
- ARHGAP9 (Rho GTPase activating protein 9)
- NCF1B (neutrophil cytosolic factor 1B (pseudogene))
- VNN2 (vanin 2)
- CTSS (cathepsin S)
- HAVCR2 (hepatitis A virus cellular receptor 2)
- CD5 (CD5 molecule)
- GPR183 (G protein-coupled receptor 183)
- LILRB2 (leukocyte immunoglobulin like receptor B2)
- IL16 (interleukin 16)
- ARHGAP25 (Rho GTPase activating protein 25)
- GPR65 (G protein-coupled receptor 65)
- GIMAP5 (GTPase, IMAP family member 5)
- PRF1 (perforin 1)
- CD37 (CD37 molecule)
- SASH3 (SAM and SH3 domain containing 3)
- MYO1G (myosin IG)
- TBX21 (T-box transcription factor 21)
- PTPRC (protein tyrosine phosphatase receptor type C)
- TRAT1 (T cell receptor associated transmembrane adaptor 1)
- CD244 (CD244 molecule)
- ALOX5AP (arachidonate 5-lipoxygenase activating protein)
- SLAMF6 (SLAM family member 6)
- PSTPIP1 (proline-serine-threonine phosphatase interacting protein 1)
- SLA (Src like adaptor)
- SLAMF1 (signaling lymphocytic activation molecule family member 1)
- AOAH (acyloxyacyl hydrolase)
- CYTIP (cytohesin 1 interacting protein)
- DOCK8 (dedicator of cytokinesis 8)
- FGR (FGR proto-oncogene, Src family tyrosine kinase)
- LCP2 (lymphocyte cytosolic protein 2)
- ITGAL (integrin subunit alpha L)
- S1PR4 (sphingosine-1-phosphate receptor 4)
- CD52 (CD52 molecule)
- SP140 (SP140 nuclear body protein)
- DPEP2 (dipeptidase 2)
- GVINP1 (GTPase, very large interferon inducible pseudogene 1)
- EVI2B (ecotropic viral integration site 2B)
- PARVG (parvin gamma)
- IKZF1 (IKAROS family zinc finger 1)
- CD2 (CD2 molecule)
- LAPTM5 (lysosomal protein transmembrane 5)
- CCR5 (C-C motif chemokine receptor 5)
- WAS (WASP actin nucleation promoting factor)
- PIK3CG (phosphatidylinositol-4,5-bisphosphate 3-kinase catalytic subunit gamma)
- RCSD1 (RCSD domain containing 1)
- CCR2 (C-C motif chemokine receptor 2)
- GIMAP7 (GTPase, IMAP family member 7)
- CD3E (CD3 epsilon subunit of T-cell receptor complex)
- GMFG (glia maturation factor gamma)
- TIPE2 (TNF alpha induced protein 8 like 2)
- CD300A (CD300a molecule)
- CD84 (CD84 molecule)
- IL12RB1 (interleukin 12 receptor subunit beta 1)
- NCF4 (neutrophil cytosolic factor 4)
- CCL4 (C-C motif chemokine ligand 4)
- TNFSF8 (TNF superfamily member 8)
- DOK2 (docking protein 2)
- TNFRSF1B (TNF receptor superfamily member 1B)
- BIN2 (bridging integrator 2)
- CYTH4 (cytohesin 4)
- ARHGAP30 (Rho GTPase activating protein 30)
- GIMAP2 (GTPase, IMAP family member 2)
- HCST (hematopoietic cell signal transducer)
- SNX20 (sorting nexin 20)
- GNLY (granulysin)
- NCF1 (neutrophil cytosolic factor 1)
- GBP5 (guanylate binding protein 5)
- TRBC1 (T cell receptor beta constant 1)
- CD53 (CD53 molecule)
- CCR7 (C-C motif chemokine receptor 7)
- NCKAP1L (NCK associated protein 1 like)
- IL10RA (interleukin 10 receptor subunit alpha)
- CD48 (CD48 molecule)
- SELPLG (selectin P ligand)
- TRAF3IP3 (TRAF3 interacting protein 3)
- TRAC (T cell receptor alpha constant)
- PIK3R5 (phosphoinositide-3-kinase regulatory subunit 5)
- RASAL3 (RAS protein activator like 3)
- ICOS (inducible T cell costimulator)
- GIMAP4 (GTPase, IMAP family member 4)
- SELL (selectin L)
- PLEK (pleckstrin)
- ITGB2 (integrin subunit beta 2)
- JAML (junction adhesion molecule like)
- TAGAP (T cell activation RhoGTPase activating protein)
- P2RY10 (P2Y receptor family member 10)
- CST7 (cystatin F)
- MYO1F (myosin IF)
- GPR132 (G protein-coupled receptor 132)
- CD86 (CD86 molecule)
- NKG7 (natural killer cell granule protein 7)
- GIMAP1 (GTPase, IMAP family member 1)
